Organism: Drosophila melanogaster
Source: FlyEnrichr library GO Biological Process GeneRIF Predicted zscore
Set type: genes predicted for the term from their co-expression with genes already linked to it

Genes (99):
- Acf (ATP-dependent chromatin assembly factor large subunit)
- Marcal1 (Marcal1)
- Topors (Topoisomerase I-interacting protein)
- msk (moleskin)
- fs(1)N (female sterile (1) Nasrat)
- mus101 (mutagen-sensitive 101)
- Ranbp21 (Ranbp21)
- mud (mushroom body defect)
- Pcl (Polycomblike)
- PolD1 (DNA polymerase delta subunit 1)
- woc (without children)
- hang (hangover)
- raptor (raptor)
- east (enhanced adult sensory threshold)
- alphaTub67C (alpha-Tubulin at 67C)
- Nup153 (Nucleoporin 153kD)
- Bub1 (Bub1 kinase)
- gammaTub37C (gamma-Tubulin at 37C)
- spn-E (spindle E)
- bin3 (bicoid-interacting protein 3)
- ovo (ovo)
- feo (fascetto)
- dco (discs overgrown)
- Gem3 (Gemin 3)
- Grip71 (Grip71)
- CycD (Cyclin D)
- gwl (greatwall)
- Cdc7 (Cdc7 kinase)
- dx (deltex)
- slpr (slipper)
- Scm (Sex comb on midleg)
- E(bx) (Enhancer of bithorax)
- mld (molting defective)
- del (deadlock)
- hop (hopscotch)
- lok (loki)
- Larp7 (La related protein 7)
- G9a (G9a)
- NSD (Nuclear receptor binding SET domain protein)
- Nap1 (Nucleosome assembly protein 1)
- Jarid2 (Jumonji, AT rich interactive domain 2)
- Usp7 (Ubiquitin-specific protease 7)
- Brca2 (BRCA2, DNA repair associated)
- Sas-4 (Spindle assembly abnormal 4)
- smg (smaug)
- dom (domino)
- CycA (Cyclin A)
- rin (rasputin)
- MAN1 (MAN1)
- rdx (roadkill)
- Ubqn (Ubiquilin)
- cup (cup)
- lin (lines)
- asp (abnormal spindle)
- Girdin (girdin)
- CG6927 (uncharacterized protein)
- Capr (Caprin)
- ADD1 (ADD domain-containing protein 1)
- dup (double parked)
- PolH (DNA polymerase eta)
- Tao (Tao)
- Naa15-16 (N(alpha)-acetyltransferase 15/16)
- Klp10A (Kinesin-like protein at 10A)
- srl (spargel)
- vas (vasa)
- Chd1 (Chromodomain-helicase-DNA-binding protein 1)
- Set8 (SET domain containing 8)
- Nup154 (Nucleoporin 154kD)
- Hira (hira)
- skd (skuld)
- Bap170 (Brahma associated protein 170kD)
- mu2 (mutator 2)
- elg1 (enhanced level of genomic instability 1)
- tws (twins)
- rig (rigor mortis)
- Cenp-C (Centromeric protein-C)
- phr6-4 ((6-4)-photolyase)
- msl-1 (male-specific lethal 1)
- E23 (Early gene at 23)
- CycE (Cyclin E)
- Pxt (Peroxinectin-like)
- yem (yemanuclein)
- fs(1)M3 (female sterile (1) M3)
- tral (trailer hitch)
- Grip84 (Gamma-tubulin ring protein 84)
- spd-2 (spindle defective 2)
- POSH (Plenty of SH3s)
- btz (barentsz)
- Blm (Bloom syndrome helicase)
- Top1 (Topoisomerase 1)
- otu (ovarian tumor)
- Nup358 (Nucleoporin 358kD)
- wisp (wispy)
- Fs(2)Ket (Female sterile (2) Ketel)
- nito (spenito)
- Rbf (Retinoblastoma-family protein)
- eIF4E1 (eukaryotic translation initiation factor 4E1)
- Tsc1 (Tsc1)
- H (Hairless)

Set: oocyte karyosome formation (GO:0030717)
